Organism: Danio rerio
Source: FishEnrichr library GO Biological Process GeneRIF Predicted zscore
Set type: genes predicted for the term from their co-expression with genes already linked to it

Genes (94):
hes3, myf5, ccnd1, olig4, hoxc9a, smo, cers2b, frem1b, prim1, fgf8a, vangl2, greb1, hoxd4a, her1, ncaph, selenoh, lamb1a, ttk, alcamb, lama1, nolc1, cad, wls, utp25, metap2b,
ddx39ab, cyp2aa9, ajuba, meis3, slc16a1b, fgf3, snu13b, gar1, apela, id1, cdx4, crabp2b, fbl, igf2bp1, ssrp1a, gpc4, smarca4a, rac1a, yap1, gspt1l, racgap1, amotl2a, prpf8, her8a, plod1a,
pes1, nkx2.7, arf1, elavl1a, rarab, panx1a, hoxb1a, sec31a, sae1, ror2, tp53, rad21a, cdk1, ybx1, pard6gb, dhfr, hcfc1a, dld, dvl2, ryk, fgfr1a, nog1, carm1, esco2, etv4,
msgn1, cdkn1ca, pcna, heatr1, hdac1, ctnna1, foxd3, snai1a, meox1, cemip2, paics, akt2, nucleolin, fgf4, fzd7a, arf5, sulf1, gli2a, wnt5b

Gene set: regulation of skeletal muscle cell differentiation (GO:2001014)
